Organism: Homo sapiens
Source: Enrichr library Rummagene signatures
Set type: gene sets mined from supplementary tables of open-access papers
Resource: https://rummagene.com/

Labelled up (17):
AR, CREB1, E2F1, HIF1A, IL6, MYOD1, PAX6, PLXNA2, RBPJ, RFX1, SREBF1, STAT3, TAL1, TLX2, WT1, YY1, ZIC2

Gene list: PMC4496176-oncotarget-06-8687-s003.xls-prostate Up-Regulated-04110 Cell Cycle 33
Study: PMC4496176
